Synaptic term: trans-synaptic signaling by BDNF, modulating synaptic transmission
Species: Homo sapiens
Database: SynGO
GO term: GO:0099183

Annotated genes (4):
- NTRK2 (neurotrophic receptor tyrosine kinase 2): PMID 24991961 (intacttissue, em, knockout)
- PLG (plasminogen): PMID 15486301 (intacttissue, cellfree, field, wb, knockout)
- PLAT (plasminogen activator, tissue type): PMID 15486301 (intacttissue, field, knockout)
- BDNF (brain derived neurotrophic factor): PMID 19448629 (intacttissue, cultneuron, patchclamp, field, antagonist)
